microRNA set: voltage-gated calcium channel activity (GO:0005245)
Species: Homo sapiens
Database: miEAA, GO Annotations indirect mature

microRNAs (549):
hsa-miR-378i, hsa-miR-6513-3p, hsa-miR-6868-3p, hsa-miR-19b-2-5p, hsa-miR-7158-3p, hsa-miR-939-5p, hsa-miR-605-5p, hsa-miR-3182, hsa-miR-3689a-3p, hsa-miR-4747-5p, hsa-let-7e-5p, hsa-miR-524-5p, hsa-miR-4446-5p, hsa-miR-3689e, hsa-miR-6890-3p, hsa-miR-6074, hsa-miR-6769a-3p, hsa-miR-29a-3p, hsa-miR-6832-3p, hsa-miR-4672, hsa-miR-7108-3p, hsa-miR-6079, hsa-miR-212-5p, hsa-miR-4638-5p, hsa-miR-2052,
hsa-miR-5193, hsa-miR-15b-3p, hsa-miR-642b-3p, hsa-miR-4530, hsa-miR-4755-5p, hsa-miR-143-5p, hsa-miR-106b-5p, hsa-miR-6887-3p, hsa-miR-580-5p, hsa-miR-8058, hsa-miR-25-5p, hsa-miR-4746-5p, hsa-miR-6858-5p, hsa-miR-6780a-5p, hsa-miR-5585-3p, hsa-miR-3682-3p, hsa-miR-6721-5p, hsa-miR-578, hsa-miR-603, hsa-miR-3124-3p, hsa-miR-4697-3p, hsa-miR-4784, hsa-miR-5586-3p, hsa-miR-185-3p, hsa-miR-6848-3p,
hsa-miR-6857-5p, hsa-miR-1234-3p, hsa-miR-616-5p, hsa-miR-107, hsa-miR-4279, hsa-miR-3911, hsa-miR-6780b-5p, hsa-miR-7156-5p, hsa-miR-5695, hsa-miR-4668-5p, hsa-miR-34a-5p, hsa-miR-6892-3p, hsa-miR-3690, hsa-miR-6873-3p, hsa-miR-6865-3p, hsa-miR-4258, hsa-miR-887-5p, hsa-miR-650, hsa-miR-5000-3p, hsa-miR-26b-3p, hsa-miR-3183, hsa-miR-6845-3p, hsa-miR-3692-3p, hsa-miR-3934-5p, hsa-miR-3120-5p,
hsa-miR-6726-5p, hsa-miR-378b, hsa-miR-335-5p, hsa-miR-3689b-3p, hsa-miR-6800-3p, hsa-miR-6799-5p, hsa-miR-223-3p, hsa-miR-329-3p, hsa-miR-6766-5p, hsa-miR-1303, hsa-miR-3664-3p, hsa-miR-6503-3p, hsa-miR-378c, hsa-miR-6840-5p, hsa-miR-4768-3p, hsa-miR-1307-3p, hsa-miR-371b-5p, hsa-miR-6738-5p, hsa-miR-3150a-3p, hsa-miR-4720-5p, hsa-miR-4469, hsa-miR-6894-3p, hsa-miR-4529-3p, hsa-miR-767-3p, hsa-miR-4728-5p,
hsa-miR-7515, hsa-miR-3161, hsa-miR-873-5p, hsa-miR-3689c, hsa-miR-548au-3p, hsa-miR-519e-5p, hsa-miR-4273, hsa-miR-6504-3p, hsa-miR-549a-3p, hsa-miR-1324, hsa-miR-4786-3p, hsa-miR-6778-3p, hsa-miR-377-5p, hsa-miR-5587-3p, hsa-miR-3689a-5p, hsa-miR-1288-5p, hsa-miR-7156-3p, hsa-miR-6499-3p, hsa-miR-607, hsa-miR-6745, hsa-miR-422a, hsa-miR-4665-3p, hsa-miR-4756-3p, hsa-miR-6766-3p, hsa-miR-6860,
hsa-miR-6790-3p, hsa-miR-4441, hsa-miR-21-5p, hsa-miR-7109-3p, hsa-miR-765, hsa-miR-6810-5p, hsa-miR-3612, hsa-miR-4667-3p, hsa-miR-6752-3p, hsa-miR-3679-3p, hsa-miR-766-5p, hsa-miR-30a-3p, hsa-miR-4768-5p, hsa-miR-8079, hsa-miR-2053, hsa-miR-4485-5p, hsa-miR-4667-5p, hsa-miR-5189-5p, hsa-miR-4749-3p, hsa-miR-2117, hsa-miR-449b-5p, hsa-miR-6828-3p, hsa-miR-378a-3p, hsa-miR-4780, hsa-miR-202-5p,
hsa-miR-3529-3p, hsa-miR-1226-3p, hsa-miR-363-5p, hsa-miR-450a-2-3p, hsa-miR-940, hsa-miR-4731-5p, hsa-miR-4433a-3p, hsa-miR-3605-3p, hsa-miR-7703, hsa-miR-2114-3p, hsa-miR-6086, hsa-miR-7160-5p, hsa-miR-3960, hsa-miR-513a-3p, hsa-miR-1914-5p, hsa-miR-4695-5p, hsa-miR-4635, hsa-miR-6754-5p, hsa-miR-3147, hsa-miR-6829-3p, hsa-miR-6849-3p, hsa-miR-337-3p, hsa-miR-6748-5p, hsa-miR-1293, hsa-miR-6756-5p,
hsa-miR-4271, hsa-miR-499a-3p, hsa-miR-324-5p, hsa-miR-6836-3p, hsa-miR-1304-3p, hsa-miR-204-5p, hsa-miR-6841-3p, hsa-miR-4685-5p, hsa-miR-3151-5p, hsa-miR-196a-5p, hsa-miR-541-3p, hsa-miR-429, hsa-miR-3941, hsa-let-7d-5p, hsa-miR-4700-5p, hsa-miR-6895-3p, hsa-miR-6734-5p, hsa-miR-542-3p, hsa-miR-93-5p, hsa-miR-298, hsa-miR-224-5p, hsa-miR-1224-3p, hsa-miR-7110-3p, hsa-miR-7-5p, hsa-miR-5690,
hsa-miR-6774-5p, hsa-miR-3915, hsa-miR-499b-3p, hsa-miR-6720-5p, hsa-miR-6747-3p, hsa-miR-449a, hsa-miR-3065-3p, hsa-miR-3685, hsa-miR-6788-5p, hsa-miR-4254, hsa-miR-6817-3p, hsa-miR-7106-3p, hsa-miR-6825-5p, hsa-miR-1184, hsa-miR-216b-3p, hsa-miR-4436a, hsa-miR-1224-5p, hsa-miR-508-5p, hsa-miR-3927-5p, hsa-miR-30b-3p, hsa-miR-3614-5p, hsa-miR-34c-5p, hsa-miR-6741-3p, hsa-miR-3650, hsa-miR-6807-5p,
hsa-miR-6131, hsa-miR-4504, hsa-miR-188-5p, hsa-miR-6729-3p, hsa-miR-6793-3p, hsa-miR-1247-3p, hsa-miR-17-5p, hsa-miR-1-3p, hsa-miR-6866-3p, hsa-miR-6791-5p, hsa-miR-4492, hsa-miR-198, hsa-miR-211-5p, hsa-miR-6833-3p, hsa-miR-455-3p, hsa-miR-6740-5p, hsa-miR-6127, hsa-miR-5787, hsa-miR-4484, hsa-miR-744-5p, hsa-miR-197-3p, hsa-miR-1914-3p, hsa-miR-3173-3p, hsa-miR-6888-3p, hsa-miR-384,
hsa-miR-6893-5p, hsa-miR-324-3p, hsa-miR-519d-5p, hsa-miR-205-3p, hsa-miR-4481, hsa-miR-4649-3p, hsa-miR-142-3p, hsa-miR-612, hsa-miR-4487, hsa-miR-362-3p, hsa-miR-7113-3p, hsa-miR-4498, hsa-miR-1231, hsa-miR-664a-3p, hsa-miR-6733-5p, hsa-miR-328-5p, hsa-miR-4307, hsa-miR-8080, hsa-miR-4260, hsa-miR-5009-5p, hsa-miR-632, hsa-miR-132-3p, hsa-miR-193b-5p, hsa-miR-4483, hsa-miR-3153,
hsa-miR-548c-3p, hsa-miR-330-3p, hsa-miR-3929, hsa-miR-4435, hsa-miR-335-3p, hsa-miR-495-5p, hsa-miR-5588-5p, hsa-miR-6832-5p, hsa-miR-8075, hsa-miR-500b-3p, hsa-miR-4438, hsa-miR-4269, hsa-miR-623, hsa-miR-30c-1-3p, hsa-miR-5591-5p, hsa-miR-4270, hsa-miR-6815-3p, hsa-miR-1470, hsa-miR-4706, hsa-miR-133a-3p, hsa-miR-1279, hsa-miR-4779, hsa-miR-378e, hsa-miR-136-5p, hsa-miR-4680-3p,
hsa-miR-8070, hsa-miR-7111-3p, hsa-miR-3150b-3p, hsa-miR-3689b-5p, hsa-miR-642b-5p, hsa-miR-4524b-3p, hsa-miR-8072, hsa-miR-6883-5p, hsa-miR-4284, hsa-miR-4680-5p, hsa-miR-16-5p, hsa-miR-7974, hsa-miR-5196-5p, hsa-miR-30e-3p, hsa-miR-3140-5p, hsa-miR-32-5p, hsa-miR-532-3p, hsa-miR-5001-5p, hsa-miR-6814-5p, hsa-miR-1272, hsa-miR-6884-5p, hsa-miR-7107-5p, hsa-miR-4725-3p, hsa-miR-203a-5p, hsa-miR-4300,
hsa-let-7b-5p, hsa-miR-4687-3p, hsa-miR-378a-5p, hsa-miR-6891-5p, hsa-miR-6779-5p, hsa-miR-486-3p, hsa-miR-6795-3p, hsa-miR-635, hsa-miR-3187-3p, hsa-miR-3689f, hsa-miR-4252, hsa-miR-4489, hsa-miR-1245a, hsa-miR-3175, hsa-miR-1294, hsa-miR-7106-5p, hsa-miR-3606-3p, hsa-miR-148b-3p, hsa-miR-935, hsa-miR-6805-5p, hsa-miR-4723-3p, hsa-miR-5586-5p, hsa-miR-30d-3p, hsa-miR-6887-5p, hsa-miR-4762-5p,
hsa-miR-4728-3p, hsa-miR-4316, hsa-miR-762, hsa-miR-1827, hsa-miR-6842-3p, hsa-miR-26b-5p, hsa-miR-6809-3p, hsa-miR-33a-3p, hsa-miR-6821-3p, hsa-miR-627-3p, hsa-miR-95-5p, hsa-miR-485-5p, hsa-miR-3918, hsa-miR-6500-3p, hsa-miR-3615, hsa-miR-588, hsa-miR-625-5p, hsa-miR-8089, hsa-miR-124-3p, hsa-miR-4478, hsa-miR-4755-3p, hsa-miR-5572, hsa-miR-92a-1-5p, hsa-miR-4691-5p, hsa-miR-766-3p,
hsa-miR-6785-5p, hsa-miR-6739-5p, hsa-miR-1269b, hsa-miR-4743-3p, hsa-miR-2110, hsa-miR-6731-5p, hsa-miR-484, hsa-miR-215-5p, hsa-miR-6749-3p, hsa-miR-4778-3p, hsa-miR-4679, hsa-miR-377-3p, hsa-miR-18a-3p, hsa-miR-3163, hsa-miR-149-3p, hsa-miR-378d, hsa-miR-4689, hsa-miR-1228-3p, hsa-miR-1273h-5p, hsa-miR-502-5p, hsa-miR-513c-3p, hsa-miR-1911-3p, hsa-miR-4745-5p, hsa-miR-6795-5p, hsa-miR-4283,
hsa-miR-6871-3p, hsa-miR-4505, hsa-miR-6792-3p, hsa-miR-106b-3p, hsa-miR-1910-3p, hsa-miR-6741-5p, hsa-miR-1260b, hsa-miR-509-5p, hsa-miR-892b, hsa-miR-200c-3p, hsa-miR-510-5p, hsa-miR-520d-5p, hsa-miR-218-5p, hsa-miR-5194, hsa-miR-423-5p, hsa-miR-19b-1-5p, hsa-miR-6893-3p, hsa-miR-92b-5p, hsa-miR-3938, hsa-miR-3663-5p, hsa-miR-4425, hsa-miR-4731-3p, hsa-miR-185-5p, hsa-miR-6837-5p, hsa-miR-1269a,
hsa-miR-8069, hsa-miR-6826-3p, hsa-miR-30c-2-3p, hsa-miR-758-5p, hsa-miR-764, hsa-miR-515-5p, hsa-miR-4799-3p, hsa-miR-208b-3p, hsa-miR-4722-5p, hsa-miR-373-5p, hsa-miR-8485, hsa-miR-338-3p, hsa-miR-1237-3p, hsa-miR-1260a, hsa-miR-378h, hsa-miR-125a-3p, hsa-miR-196b-5p, hsa-miR-6871-5p, hsa-miR-1225-3p, hsa-miR-661, hsa-miR-644a, hsa-miR-3202, hsa-let-7c-5p, hsa-miR-6511a-5p, hsa-miR-4450,
hsa-miR-6772-3p, hsa-miR-346, hsa-miR-5100, hsa-miR-378f, hsa-miR-331-3p, hsa-miR-4286, hsa-miR-4642, hsa-miR-6514-3p, hsa-miR-92b-3p, hsa-miR-4793-3p, hsa-miR-548s, hsa-miR-548u, hsa-miR-1233-3p, hsa-miR-5739, hsa-miR-4436b-5p, hsa-miR-6715b-5p, hsa-miR-6516-5p, hsa-miR-483-5p, hsa-miR-564, hsa-miR-4418, hsa-miR-3187-5p, hsa-miR-6780b-3p, hsa-miR-34b-3p, hsa-miR-1976, hsa-miR-6803-3p,
hsa-miR-148a-5p, hsa-miR-642a-3p, hsa-miR-4801, hsa-miR-2355-5p, hsa-miR-186-5p, hsa-miR-665, hsa-miR-4452, hsa-miR-1304-5p, hsa-miR-647, hsa-miR-3184-5p, hsa-miR-1285-3p, hsa-miR-1343-5p, hsa-miR-19a-5p, hsa-miR-103a-3p, hsa-miR-509-3-5p, hsa-miR-6740-3p, hsa-miR-4288, hsa-miR-371a-5p, hsa-miR-370-3p, hsa-miR-200b-3p, hsa-miR-4733-5p, hsa-miR-4652-3p, hsa-miR-6808-5p, hsa-miR-512-5p, hsa-miR-4677-3p,
hsa-miR-5196-3p, hsa-miR-6791-3p, hsa-miR-372-5p, hsa-miR-6844, hsa-miR-147a, hsa-miR-186-3p, hsa-miR-7151-3p, hsa-miR-2276-3p, hsa-miR-599, hsa-miR-3186-3p, hsa-miR-208a-3p, hsa-miR-6769b-3p, hsa-miR-939-3p, hsa-miR-196a-3p, hsa-miR-6516-3p, hsa-miR-6843-3p, hsa-miR-3671, hsa-miR-8087, hsa-miR-640, hsa-miR-6852-5p, hsa-miR-122-3p, hsa-miR-5006-3p, hsa-miR-6778-5p, hsa-miR-7845-5p, hsa-miR-1915-5p,
hsa-miR-6828-5p, hsa-miR-1248, hsa-miR-134-5p, hsa-miR-660-3p, hsa-miR-6875-3p, hsa-miR-466, hsa-miR-1286, hsa-miR-6512-3p, hsa-miR-6758-3p, hsa-miR-6781-5p, hsa-miR-5087, hsa-miR-192-5p, hsa-miR-671-5p, hsa-miR-8085, hsa-miR-652-3p, hsa-miR-920, hsa-miR-4749-5p, hsa-miR-6804-5p, hsa-miR-4701-5p, hsa-miR-6763-5p, hsa-miR-4734, hsa-miR-203b-3p, hsa-miR-7161-5p, hsa-miR-526b-5p
